Ir94e neuron of large labellar taste bristle
Drosophila melanogaster, Alliance of Genome Resources curated wild-type expression

Labellar gustatory receptor neuron that expresses Ir94e (Jaeger et al., 2018). There is one of these in each large taste bristle of the labellum and it is responsive to low concentrations of salt (Jaeger et al., 2018) and compounds found on male genitals (Taisz et al., 2023).

Identifier: FBbt:00052186
Synonyms: labellar taste bristle type E gustatory receptor neuron; type E GRN of labellum
Parent terms: is a low salt-sensing neuron of labellar taste bristle

Genes expressed here (1):
- Ir94e (Ionotropic receptor 94e): (adult stage, in situ reporter) PMID:35772408
